Organism: Homo sapiens
Source: Harmonizome dataset GO Biological Process Annotations 2025
Set type: biological process
Association: gene-biological process associations from curated gene annotations
Measurement: association by literature curation

Genes (10):
- AGTR1 (angiotensin II receptor type 1)
- APOC2 (apolipoprotein C2)
- PLA2G5 (phospholipase A2 group V)
- FGFR2 (fibroblast growth factor receptor 2)
- FGFR3 (fibroblast growth factor receptor 3)
- CCL5 (C-C motif chemokine ligand 5)
- FGFR1 (fibroblast growth factor receptor 1)
- PLAA (phospholipase A2 activating protein)
- AVPR1B (arginine vasopressin receptor 1B)
- PDPK1 (3-phosphoinositide dependent protein kinase 1)

Gene list: positive regulation of phospholipase activity
Any process that increases the frequency, rate or extent of phospholipase activity, the hydrolysis of a phospholipid. (Gene Ontology, GO_0010518)
Link: http://amigo.geneontology.org/amigo/term/GO:0010518
